# pseudouridine synthesis

Organism: Candida dubliniensis CD36
Source: Gene Ontology annotations
Aspect: biological process
Evidence codes: IEA electronic annotation

The intramolecular conversion of uridine to pseudouridine within an RNA molecule.

Genes annotated directly: acts upstream of or within, IEA (10):
CD36_07050 CD36_09950 CD36_29400 CD36_50750 CD36_51790 CD36_62560 GAR1 NOP10 PUS4 PUS7

Identifier: GO:0001522
Synonyms: pseudouridylation
Parent terms: is a RNA modification
